Organism: Homo sapiens
Source: ChEA3 tissue library, ovary
Content: genes co-expressed with the factor in samples of this tissue

Co-expressed genes (300):
OR7E43P, HBBP1, MOK, CCDC70, RPL13AP5, UNC93B4, S100G, AC008753.3, PAGE3, KRTAP1-1, SDCBPP2, CPA4, MMP1, ECI2, OR7E21P, KRTAP4-8, RP1-52J10.9, WTAPP1, RP11-466F5.9, RP11-819M15.2, FGF4, RPL12P48, KRTAP2-2, RPL24P7, HMGN2P3,
ADGRL4, RGS4, AC007919.18, NKAIN1P1, TRIM55, KRT87P, KRTAP2-5P, ASB1, RP1-249H1.3, KRTAP1-5, HSPE1P3, AC079807.1, RP11-740N7.4, TSLP, RP11-215A19.2, MIMS2, RBM22P12, CAMK1G, PSG4, SLBP, STEAP1B, BUB3P1, RP11-796G6.1, RP11-120J4.1, RP11-752P2.2,
RP11-544O24.2, BRDTP1, SNRPEP4, PCNPP3, LPXN, PTX3, RP11-24M17.3, EIF4BP2, DNMBP, TACC3, TRBV13, RP11-651K21.1, RP11-761N21.2, ZP1, RP11-96O20.4, AC013470.6, RP11-3J10.7, SNRPGP2, FDX1P1, RPL5P29, TMEM156, GYG1P3, SPANXC, LCE2A, RP4-576H24.5,
FADD, BLK, FTH1P15, WHR1B, RPL23AP59, RPL23AP69, EIF1P5, PLEKHA3P1, KRTAP4-16, PLAT, MRPL30P1, SERPINB2, RPL17P41, DDX50P2, PPBPP2, RPL12P23, HMGN2P18, NTNG1, PDE1C, AC243587.1, HMGN2P5, SH3KBP1, RPS26P54, RPS15AP12, CTD-2213F21.1,
NBEAL1, ADAMTSL1, RP11-158N24.1, AC015977.5, RP11-49E18.1, CKS1BP3, RP11-355B11.1, DNAJA1P6, NAP1L1P1, KRT79, TRIM6-TRIM34, RPL5P10, COL13A1, PPIAP22, AC009238.8, PSPC1P2, TPRKBP1, DCLRE1CP1, HMGN2P23, RP11-259G18.3, RPS6KA2, C1DP1, RPL12P2, ARMC10P1, CH17-53B9.4,
IL31RA, HMGN2P31, IL9RP4, SFRP1, RP11-263F14.3, AWAT2, SDR42E1P1, SPANXB1, RP11-53I6.1, C11orf68, CTB-1048E9.7, CEP57, NPIPA2, CDRT15L2, CTB-63M22.1, LCE2C, MYEOV, RP11-386I14.3, KCTD9P6, ADORA2B, AC091654.7, RP11-153F5.3, PPFIA1, AC010878.3, TAGLN3,
RPL26, CXCL5, AC079776.4, FRG1EP, MRPL50P2, GSTM3P1, RPL27AP5, RPL9, KRTAP4-7, TPT1P6, RPL6P29, HNRNPA1P44, SNRPEP7, HMGN2P47, RPL23AP19, ELK3, MPP4, RPL9P2, CNRIP1, RPL35AP21, PRELID3BP3, RPL12P26, RIPPLY2, RP11-384C12.1, MLPH,
RASGRF1, RPL31P56, RP11-134K13.2, RP11-329A14.1, RP4-800M22.4, SOCS5P3, PPIAP9, RPL17P37, PRNP, KCNG1, TOX2, RPS15AP17, HMGN2P6, HMGA1P7, SPTLC1P1, RP11-137J7.3, SBSN, TCEA1P2, HMGN2P36, RP11-366M4.2, ATP5F1AP1, RP1-172N19.4, HNRNPA1P67, RPL17P22, PGM5P4,
RPS23P9, NAP1L1P3, HMGN2P32, RP11-474G23.1, ZNF37CP, RAD1P2, RP11-331H2.4, CTD-2269E23.2, RPS7P13, TOMM34, HMGN1P18, AC009237.17, AC009238.7, HMGN2P25, PEAR1, RP11-8J23.1, PHB2P1, RP11-321A17.3, EEF1A1P42, QSOX1, NEFL, TRBV30, CTD-3074O7.11, CTC-444N24.9, FAR2,
CPA5, DHX33, RP11-1012A1.4, RPL37P10, HMGN2P27, OR7E99P, EEF1E1P1, FAM171A1, RP11-415K20.1, RPS7P14, DHCR7, RPS3AP29, HMGB3P13, SNAI2, WNK4, RPL12P41, RHOT1P3, RP11-355O1.7, FOXL1, RPL5P12, NMT2, DCUN1D5, RPL3P4, RAC1P4, RPL9P28,
BNIP3P1, FKBP1A, SNRPEP3, CCDC28A-AS1, RP11-78H18.2, RUMY3, STARD13, NUDT11, ADTRP, SNRPFP1, FAUP2, PPIAP3, RP11-15E1.6, RP11-63A23.2, VGLL2, BEND4, NKX2-4, RP11-419N10.5, RP11-1033H12.3, RPL11P5, RP11-598P20.5, MCFD2, GLRXP3, EEF1B2P6, GS1-594A7.5,
SPMAP2L, CTD-2158P22.4, LCE1F, DKK3, TMEM237, RPL23AP6, HNRNPDLP1, RGMB, HBEGF, AC006153.3, AFAP1, MYOF, TEX56P, VEGFC, RP11-345J13.1, SPOCD1, RPL12P29, AC007679.1, RP1-15D7.1, RP11-641D5.1, RP11-480D4.4, RP11-1012A1.7, RPLP0P7, ITGBL1, TBC1D23

Transcription factor: NKX2-6 (NK2 homeobox 6)
